# CD8+ Cytotoxic T cell:Peripheral Blood

Organism: Homo sapiens
Source: Enrichr library CellMarker Augmented 2021
Set type: marker genes of a cell type
Resource: http://biocc.hrbmu.edu.cn/CellMarker/

Genes (98):
- CD2 (CD2 molecule)
- CD247 (CD247 molecule)
- CD28 (CD28 molecule)
- CD3D (CD3 delta subunit of T-cell receptor complex)
- CD3E (CD3 epsilon subunit of T-cell receptor complex)
- CD3G (CD3 gamma subunit of T-cell receptor complex)
- CD40LG (CD40 ligand)
- CD5 (CD5 molecule)
- CD6 (CD6 molecule)
- CD7 (CD7 molecule)
- CD8A (CD8 subunit alpha)
- CD8B (CD8 subunit beta)
- CD96 (CD96 molecule)
- CST7 (cystatin F)
- CTLA4 (cytotoxic T-lymphocyte associated protein 4)
- CTSW (cathepsin W)
- CXCR3 (C-X-C motif chemokine receptor 3)
- FASLG (Fas ligand)
- GIMAP5 (GTPase, IMAP family member 5)
- GIMAP7 (GTPase, IMAP family member 7)
- GNLY (granulysin)
- GPR171 (G protein-coupled receptor 171)
- GPR174 (G protein-coupled receptor 174)
- GRAP2 (GRB2 related adaptor protein 2)
- GZMA (granzyme A)
- GZMB (granzyme B)
- GZMH (granzyme H)
- GZMK (granzyme K)
- GZMM (granzyme M)
- ICOS (inducible T cell costimulator)
- IL18RAP (interleukin 18 receptor accessory protein)
- IL2RG (interleukin 2 receptor subunit gamma)
- ITK (IL2 inducible T cell kinase)
- JAML (junction adhesion molecule like)
- KLRB1 (killer cell lectin like receptor B1)
- LCK (LCK proto-oncogene, Src family tyrosine kinase)
- NKG7 (natural killer cell granule protein 7)
- P2RY10 (P2Y receptor family member 10)
- PRF1 (perforin 1)
- PTPRCAP (protein tyrosine phosphatase receptor type C associated protein)
- PYHIN1 (pyrin and HIN domain family member 1)
- SCML4 (Scm polycomb group protein like 4)
- SH2D1A (SH2 domain containing 1A)
- SIRPG (signal regulatory protein gamma)
- SIT1 (signaling threshold regulating transmembrane adaptor 1)
- SLAMF6 (SLAM family member 6)
- TBX21 (T-box transcription factor 21)
- THEMIS (thymocyte selection associated)
- TIGIT (T cell immunoreceptor with Ig and ITIM domains)
- TRAC (T cell receptor alpha constant)
- TRAF3IP3 (TRAF3 interacting protein 3)
- TRAT1 (T cell receptor associated transmembrane adaptor 1)
- TRAV12-1 (T cell receptor alpha variable 12-1)
- TRAV12-2 (T cell receptor alpha variable 12-2)
- TRAV12-3 (T cell receptor alpha variable 12-3)
- TRAV13-1 (T cell receptor alpha variable 13-1)
- TRAV13-2 (T cell receptor alpha variable 13-2)
- TRAV14DV4 (T cell receptor alpha variable 14/delta variable 4)
- TRAV17 (T cell receptor alpha variable 17)
- TRAV19 (T cell receptor alpha variable 19)
- TRAV21 (T cell receptor alpha variable 21)
- TRAV26-1 (T cell receptor alpha variable 26-1)
- TRAV29DV5 (T cell receptor alpha variable 29/delta variable 5)
- TRAV4 (T cell receptor alpha variable 4)
- TRAV8-2 (T cell receptor alpha variable 8-2)
- TRAV8-3 (T cell receptor alpha variable 8-3)
- TRAV8-4 (T cell receptor alpha variable 8-4)
- TRAV8-6 (T cell receptor alpha variable 8-6)
- TRAV9-2 (T cell receptor alpha variable 9-2)
- TRBC1 (T cell receptor beta constant 1)
- TRBC2 (T cell receptor beta constant 2)
- TRBV10-3 (T cell receptor beta variable 10-3)
- TRBV18 (T cell receptor beta variable 18)
- TRBV19 (T cell receptor beta variable 19)
- TRBV2 (T cell receptor beta variable 2)
- TRBV20-1 (T cell receptor beta variable 20-1)
- TRBV27 (T cell receptor beta variable 27)
- TRBV29-1 (T cell receptor beta variable 29-1)
- TRBV3-1 (T cell receptor beta variable 3-1)
- TRBV4-1 (T cell receptor beta variable 4-1)
- TRBV5-1 (T cell receptor beta variable 5-1)
- TRBV5-4 (T cell receptor beta variable 5-4)
- TRBV5-6 (T cell receptor beta variable 5-6)
- TRBV6-1 (T cell receptor beta variable 6-1)
- TRBV6-2 (T cell receptor beta variable 6-2)
- TRBV6-5 (T cell receptor beta variable 6-5)
- TRBV7-2 (T cell receptor beta variable 7-2)
- TRBV7-8 (T cell receptor beta variable 7-8)
- TRBV7-9 (T cell receptor beta variable 7-9)
- TRBV9 (T cell receptor beta variable 9)
- TRDC (T cell receptor delta constant)
- TRDV1 (T cell receptor delta variable 1)
- TRGC2 (T cell receptor gamma constant 2)
- TRGV10 (T cell receptor gamma variable 10 (non-functional))
- UBASH3A (ubiquitin associated and SH3 domain containing A)
- ZAP70 (zeta chain of T cell receptor associated protein kinase 70)
- ZNF683 (zinc finger protein 683)
- ZNF831 (zinc finger protein 831)
